SLC39A8 (Homo sapiens): relations recorded in curated interaction databases

SLC39A8 interacts with C1GALT1C1 (IntAct/BioGRID) [PMID 28514442, 33961781]; C1orf43 (IntAct/BioGRID) [PMID 28514442, 33961781]; C3orf33 (BioGRID) [PMID 33961781]; CANX (BioGRID) [PMID 35271311]; CHSY1 (BioGRID) [PMID 33961781]; E2F1 (BIND) [PMID 12808131]; EDA (IntAct/BioGRID) [PMID 28514442]; ERGIC2 (IntAct/BioGRID) [PMID 28514442, 33961781]; ERGIC3 (IntAct/BioGRID) [PMID 28514442]; EXTL2 (IntAct/BioGRID) [PMID 28514442]; GOLIM4 (BioGRID) [PMID 33961781]; GP1BB (IntAct/BioGRID) [PMID 28514442]; GPD2 (IntAct/BioGRID) [PMID 28514442, 33961781]; HMOX1 (IntAct/BioGRID) [PMID 28514442, 33961781]; LEMD2 (IntAct/BioGRID) [PMID 28514442, 33961781]; MAX (BIND) [PMID 12808131]; MGAT5 (IntAct/BioGRID) [PMID 28514442, 33961781]; MYC (BIND) [PMID 12808131]; PTGER4 (IntAct/BioGRID) [PMID 28298427]; RMDN2 (IntAct/BioGRID) [PMID 28514442, 33961781]; SGPP1 (IntAct/BioGRID) [PMID 28514442, 33961781]; SLC22A18 (IntAct/BioGRID) [PMID 28514442]; SLC4A2 (IntAct/BioGRID) [PMID 28514442]; SLC9A6 (IntAct/BioGRID) [PMID 28514442, 33961781]; SPPL3 (IntAct/BioGRID) [PMID 28514442, 33961781].
SLC39A8 interacts with ST7L (IntAct/BioGRID) [PMID 28514442, 33961781]; STX4 (IntAct/BioGRID) [PMID 28514442]; STX7 (BioGRID) [PMID 35271311]; TAF1 (BIND) [PMID 12808131]; TAOK2 (IntAct/BioGRID) [PMID 28514442, 33961781]; TMEM179B (IntAct/BioGRID) [PMID 28514442, 33961781]; TMPPE (IntAct/BioGRID) [PMID 28514442]; TMX2 (IntAct/BioGRID) [PMID 28514442, 33961781]; TRIM25 (BioGRID) [PMID 29117863]; TSPAN15 (BioGRID) [PMID 33961781]; VANGL2 (IntAct/BioGRID) [PMID 28514442]; VAPB (IntAct/BioGRID) [PMID 28514442, 33961781]; ZDHHC17 (IntAct/BioGRID) [PMID 28514442, 33961781].